# PAN complex

Organism: Homo sapiens
Source: Gene Ontology annotations
Aspect: cellular component
Evidence codes: IBA biological aspect of ancestor; IDA direct assay; IEA electronic annotation; IPI physical interaction

A complex that possesses poly(A)-specific ribonuclease activity; catalyzes the message-specific shortening of mRNA poly(A) tails. Contains at least two subunits, known as Pan2p and Pan3p in Saccharomyces.

Genes annotated directly (2):
- PAN3 (poly(A) specific ribonuclease subunit PAN3): part of, IDA PMID:14583602; IPI PMID:28559491; IEA; IBA
- PAN2 (poly(A) specific ribonuclease subunit PAN2): part of, IDA PMID:14583602; IPI PMID:28559491; IEA; IBA

Identifier: GO:0031251
Synonyms: poly(A) nuclease complex
Parent terms: is a exoribonuclease complex; part of cytoplasm
